gap junction channel activity involved in bundle of His cell-Purkinje myocyte electrical coupling
Canis lupus familiaris, Gene Ontology annotations

A wide pore channel activity that enables a direct cytoplasmic connection from a bundle of His cell to a Purkinje myocyte. The gap junction passes electrical signals between the cells contributing to cardiac conduction.

Identifier: GO:0086078
Parent terms: is a gap junction channel activity involved in cardiac conduction electrical coupling
Aspect: molecular function
Evidence codes: IEA electronic annotation

Genes annotated directly (1):
- GJA5 (gap junction protein alpha 5): enables, IEA
